# hypophysis

Organism: Danio rerio
Source: Alliance of Genome Resources curated wild-type expression
Aspect: zebrafish anatomy

A compound organ which is an endocrine gland located ventral to the diencephalon and derived from mixed neuroectodermal and non-neuroectodermal origin.

Genes expressed here (216):
- actb2 (actin, beta 2): (Adult, RT-PCR) PMID:28514663
- agrp: (Hatching:Long-pec, immunohistochemistry) PMID:29329911; (Larval:Day 5, immunohistochemistry) PMID:29329911
- agtpbp1: (Larval:Day 6, RNA in situ) PMID:26161877
- alcama: (Pharyngula:Prim-5, RNA in situ); (Segmentation:20-25 somites, RNA in situ); 1 more
- alcamb: (Pharyngula:Prim-15, RNA in situ) PMID:16750657
- aldh1a3: (Larval:Day 4, RNA in situ) PMID:18178530
- ascl1a: (Pharyngula:Prim-5, RNA in situ) PMID:7813774
- asip2b: (Larval:Day 5, immunohistochemistry) PMID:31178320
- atp6v1b2a: (Hatching:Long-pec, RNA in situ); (Pharyngula:Prim-25, RNA in situ); 2 more
- bdnf: (Pharyngula:Prim-5, RNA in situ) PMID:24588510
- bmp5: (Segmentation:20-25 somites, RNA in situ); (Pharyngula:Prim-5, RNA in situ); 1 more
- boc: (Pharyngula:Prim-5, RNA in situ) PMID:21115611
- ca8: (Pharyngula:Prim-15, RNA in situ); (Larval:Day 5, RNA in situ); 6 more
- cadm1a: (Hatching:Long-pec, RNA in situ) PMID:18095341
- cadm2a: (Hatching:Long-pec, RNA in situ) PMID:18095341
- cadm4: (Hatching:Long-pec, RNA in situ) PMID:18095341
- calm2a: (Segmentation:26+ somites, RNA in situ); (Pharyngula:Prim-5, RNA in situ); 3 more
- capsla: (Pharyngula:High-pec, RNA in situ); (Hatching:Long-pec, RNA in situ); 5 more
- cga: (Larval:Protruding-mouth, RNA in situ) PMID:18534570; (Larval:Day 6, RNA in situ) PMID:17373855; 3 more
- cldn3c: (Hatching:Long-pec, RNA in situ); (Segmentation:20-25 somites, RNA in situ); 5 more
- cnga2a: (Larval:Days 7-13, immunohistochemistry) PMID:19778592
- cnr2: (Adult, RT-PCR) PMID:17126498; (Adult, RNA in situ) PMID:17126498
- col14a1a: (Hatching:Long-pec, RNA in situ); (Pharyngula:High-pec, RNA in situ); 2 more
- cpm: (Pharyngula:Prim-15, RNA in situ); (Pharyngula:Prim-25, RNA in situ); 5 more
- crabp1a: (Larval:Day 5, RNA in situ); (Hatching:Long-pec, RNA in situ); 6 more
- cxcr4b: (Pharyngula:Prim-5, RNA in situ); (Segmentation:26+ somites, RNA in situ); 1 more
- cyb5d1: (Pharyngula:Prim-5, RNA in situ); (Segmentation:26+ somites, RNA in situ); 1 more
- cyp19a1b (cytochrome P450 family 19 subfamily A member 1b): (Adult, RNA in situ) PMID:15474538; (Adult, RNA in situ); 2 more
- dab1b: (Adult, RT-PCR) PMID:19931637
- dclk2a: (Segmentation:26+ somites, RNA in situ); (Segmentation:20-25 somites, RNA in situ); 1 more
- dcn: (Hatching:Long-pec, RNA in situ) PMID:19211552
- dio2: (Pharyngula:Prim-15, RNA in situ); (Hatching:Long-pec, RNA in situ) PMID:26802880; 3 more
- dkk1b: (Hatching:Long-pec, RNA in situ) PMID:21889616
- dmrta2: (Pharyngula:Prim-5, RNA in situ) PMID:25489906
- drd2b: (Hatching:Long-pec, RNA in situ) PMID:16339273
- dre-mir-375-1 (microRNA 375-1): (Larval:Day 5, RNA in situ) PMID:17676975; (Larval:Protruding-mouth, RNA in situ) PMID:17676975; 1 more
- dre-mir-375-2: (Larval:Day 5, RNA in situ) PMID:17676975; (Larval:Protruding-mouth, RNA in situ) PMID:17676975; 1 more
- dre-mir-429: (Adult, RT-PCR) PMID:32697314
- dusp14: (Segmentation:26+ somites, RNA in situ); (Segmentation:20-25 somites, RNA in situ); 1 more
- efhc1: (Segmentation:20-25 somites, RNA in situ); (Segmentation:26+ somites, RNA in situ); 3 more
- elapor1: (Pharyngula:Prim-25, RNA in situ); (Pharyngula:Prim-15, RNA in situ); 2 more
- esr1: (Adult, RT-PCR) PMID:12021076
- esr2a (estrogen receptor 2a): (Adult, RT-PCR) PMID:12021076
- esr2b: (Adult, RT-PCR) PMID:12021076
- exorh: (Adult, expression assay) PMID:26450929
- fgf16: (Pharyngula:Prim-15, RNA in situ) PMID:16815307; (Pharyngula:Prim-25, RNA in situ) PMID:16815307; 1 more
- fgf22: (Pharyngula:Prim-5, RNA in situ) PMID:37783119
- fgf8a: (Pharyngula:Prim-15, RNA in situ); (Pharyngula:Prim-25, RNA in situ); 2 more
- foxn4: (Adult, RNA in situ) PMID:15464224
- fshb: (Juvenile:Days 45-89, RT-PCR) PMID:28359084; (Adult, RT-PCR) PMID:18248232; 6 more
- fzd8a: (Hatching:Long-pec, RNA in situ) PMID:19595791
- gal: (Larval:Protruding-mouth, immunohistochemistry) PMID:22522977; (Larval:Day 4, immunohistochemistry) PMID:22522977; 1 more
- galr2a: (Adult, RT-PCR) PMID:35293264
- galr2b: (Adult, RT-PCR) PMID:35293264
- gdf10a: (Pharyngula:Prim-15, RNA in situ); (Segmentation:20-25 somites, RNA in situ); 3 more
- gh1: (Larval:Days 21-29, RT-PCR) PMID:31952464; (Larval:Day 5, RNA in situ) PMID:39347412; 28 more
- gipc2: (Pharyngula:Prim-25, RNA in situ); (Pharyngula:Prim-15, RNA in situ)
- glis3: (Adult, RT-PCR) PMID:30555422
- gnai2a: (Segmentation:20-25 somites, RNA in situ); (Segmentation:26+ somites, RNA in situ); 1 more
- gnaq: (Adult, RT-PCR) PMID:36437928
- gnrh3: (Adult, immunohistochemistry) PMID:28430864
- gpr132a: (Adult, RT-PCR) PMID:26614909
- gpr132b: (Adult, RT-PCR) PMID:26614909
- greb1: (Adult, RT-PCR) PMID:28606834
- hcrtr2: (Hatching:Long-pec, RNA in situ) PMID:17941721; (Adult, RNA in situ) PMID:17941721
- hebp2: (Hatching:Long-pec, RNA in situ) PMID:21440679; (Pharyngula:Prim-25, RNA in situ) PMID:21440679
- hey1 (hes related family bHLH transcription factor with YRPW motif 1): (Pharyngula:Prim-15, RNA in situ); (Pharyngula:Prim-25, RNA in situ); 5 more
- hk1: (Segmentation:20-25 somites, RNA in situ); (Segmentation:26+ somites, RNA in situ); 1 more
- idh1: (Pharyngula:Prim-5, RNA in situ); (Segmentation:26+ somites, RNA in situ); 1 more
- inka1a: (Pharyngula:Prim-25, RNA in situ) PMID:17314132
- kctd12.1 (potassium channel tetramerization domain containing 12, tandem duplicate 1): (Pharyngula:Prim-25, RNA in situ); (Pharyngula:Prim-15, RNA in situ)
- kiss1: (Adult, RT-PCR) PMID:18509165
- kiss1rb: (Adult, RT-PCR) PMID:18509165
- lbh: (Adult, western) PMID:25999792
- lbhl: (Adult, western) PMID:25999792
- lepa: (Adult, RT-PCR) PMID:19293295
- lepb: (Adult, RT-PCR) PMID:19293295
- lhb (luteinizing hormone subunit beta): (Adult, RNA in situ) PMID:32697314; (Adult, western) PMID:26452104; 8 more
- lhcgr: (Adult, RT-PCR) PMID:18248232
- lhx3: (Pharyngula:Prim-5, RNA in situ) PMID:15728669; (Pharyngula:Prim-5, RNA in situ); 8 more
- lhx4: (Pharyngula:Prim-5, RNA in situ) PMID:25231761
- lin28b: (Larval:Days 7-13, RNA in situ) PMID:31792362
- lrrc23: (Segmentation:26+ somites, RNA in situ); (Segmentation:20-25 somites, RNA in situ); 1 more
- lsr (lipolysis stimulated lipoprotein receptor): (Pharyngula:Prim-5, RNA in situ); (Segmentation:20-25 somites, RNA in situ); 3 more
- lysmd2: (Pharyngula:Prim-5, RNA in situ); (Pharyngula:High-pec, RNA in situ); 5 more
- mc4r: (Adult, RT-PCR) PMID:22245570
- mir200a: (Adult, RNA in situ) PMID:32697314; (Adult, RT-PCR) PMID:32697314
- mir200b: (Adult, RNA in situ) PMID:32697314; (Adult, RT-PCR) PMID:32697314
- ndrg3b: (Hatching:Long-pec, RNA in situ); (Pharyngula:Prim-15, RNA in situ); 2 more
- nid2a: (Pharyngula:Prim-15, RNA in situ); (Segmentation:26+ somites, RNA in situ); 3 more
- nkx2.2a: (Pharyngula:Prim-5, RNA in situ) PMID:15728669; (Pharyngula:High-pec, RNA in situ); 2 more
- nle1 (notchless homolog 1 (Drosophila)): (Pharyngula:Prim-25, RNA in situ); (Pharyngula:Prim-15, RNA in situ); 5 more
- nlgn2b: (Hatching:Long-pec, RNA in situ) PMID:20063411
- nlgn4xa: (Hatching:Long-pec, RNA in situ) PMID:20063411
- nms: (Adult, RNA in situ) PMID:19166982; (Adult, RT-PCR) PMID:26415865
- npdc1a (neural proliferation, differentiation and control, 1a): (Segmentation:26+ somites, RNA in situ); (Segmentation:20-25 somites, RNA in situ); 1 more
- nptx2a: (Hatching:Long-pec, RNA in situ) PMID:20920793; (Hatching:Long-pec, RNA in situ) PMID:25466900; 1 more
- nr1i2: (Pharyngula:Prim-5, RNA in situ) PMID:17997606; (Pharyngula:Prim-5, RNA in situ); 6 more
- nr5a1a: (Pharyngula:Prim-15, RNA in situ) PMID:15768398
- nr5a1b: (Hatching:Long-pec, RNA in situ) PMID:15768398; (Pharyngula:Prim-15, RNA in situ) PMID:15768398; 2 more
- nr5a2: (Larval:Protruding-mouth, RNA in situ) PMID:28642062; (Pharyngula:Prim-5, RNA in situ) PMID:15768398; 1 more
- nrsn1: (Segmentation:20-25 somites, RNA in situ); (Segmentation:26+ somites, RNA in situ); 5 more
- ntf3: (Hatching:Long-pec, RNA in situ) PMID:29322524
- oacyl: (Adult, RNA in situ) PMID:19166982
- odad1: (Pharyngula:Prim-5, RNA in situ); (Segmentation:26+ somites, RNA in situ); 3 more
- opn1lw1: (Adult, expression assay) PMID:26450929
- opn1lw2: (Adult, expression assay) PMID:26450929
- opn1mw1: (Adult, expression assay) PMID:26450929
- opn1mw3 (opsin 1 (cone pigments), medium-wave-sensitive, 3): (Adult, expression assay) PMID:26450929
- opn1mw4 (opsin 1 (cone pigments), medium-wave-sensitive, 4): (Adult, expression assay) PMID:26450929
- opn1sw1 (opsin 1 (cone pigments), short-wave-sensitive 1): (Adult, expression assay) PMID:26450929
- opn1sw2 (opsin 1 (cone pigments), short-wave-sensitive 2): (Adult, expression assay) PMID:26450929
- opn3: (Adult, expression assay) PMID:26450929
- opn4.1: (Adult, expression assay) PMID:26450929
- opn4a: (Adult, expression assay) PMID:26450929
- opn4b: (Adult, expression assay) PMID:26450929
- opn4xb: (Adult, expression assay) PMID:26450929
- opn5: (Adult, expression assay) PMID:26450929
- opn6a: (Adult, expression assay) PMID:26450929
- opn6b: (Adult, expression assay) PMID:26450929
- opn7a: (Adult, expression assay) PMID:26450929
- opn7b: (Adult, expression assay) PMID:26450929
- opn7c: (Adult, expression assay) PMID:26450929
- opn7d: (Adult, expression assay) PMID:26450929
- opn8a: (Adult, expression assay) PMID:26450929
- opn8b: (Adult, expression assay) PMID:26450929
- opn8c: (Adult, expression assay) PMID:26450929
- opn9: (Adult, expression assay) PMID:26450929
- oprd1a: (Hatching:Long-pec, RNA in situ) PMID:18082336
- oprl1: (Adult, RT-PCR) PMID:21247980
- oprm1: (Hatching:Long-pec, RNA in situ) PMID:18082336
- otpa: (Hatching:Long-pec, RNA in situ) PMID:25478689; (Hatching:Long-pec, RNA in situ) PMID:19234064
- otpb: (Hatching:Long-pec, RNA in situ) PMID:18331627; (Hatching:Long-pec, RNA in situ) PMID:19234064; 1 more
- paqr7b (progestin and adipoQ receptor family member VII, b): (Juvenile:Days 45-89, immunohistochemistry) PMID:18957293
- paqr8: (Juvenile:Days 45-89, immunohistochemistry) PMID:18957293
- parapinopsina: (Adult, expression assay) PMID:26450929
- parapinopsinb: (Adult, expression assay) PMID:26450929
- pax6a: (Pharyngula:Prim-15, RNA in situ) PMID:1352238
- pax7a: (Hatching:Long-pec, RNA in situ) PMID:32581684
- pcsk1nl: (Hatching:Long-pec, RNA in situ) PMID:18948394; (Adult, RNA in situ) PMID:19166982
- pde9aa: (Adult, RT-PCR) PMID:32826058
- pde9ab: (Adult, RT-PCR) PMID:32826058
- pde9ac: (Adult, RT-PCR) PMID:32826058
- per2: (Pharyngula:Prim-25, RNA in situ) PMID:12799078; (Hatching:Long-pec, RNA in situ) PMID:12799078; 3 more
- pitx2: (Hatching:Long-pec, RNA in situ) PMID:28681995; (Hatching:Long-pec, RNA in situ) PMID:23165295
- pitx3 (paired-like homeodomain 3): (Segmentation:20-25 somites, RNA in situ) PMID:18486365; (Segmentation:20-25 somites, RNA in situ) PMID:15728669; 24 more
- pkma: (Pharyngula:Prim-25, RNA in situ); (Pharyngula:Prim-15, RNA in situ)
- plekhg4: (Pharyngula:Prim-5, RNA in situ); (Segmentation:26+ somites, RNA in situ); 3 more
- pomca (proopiomelanocortin a): (Hatching:Long-pec, RNA in situ) PMID:25974401; (Larval:Day 5, immunohistochemistry) PMID:21209207; 24 more
- pomcb (proopiomelanocortin b): (Adult, immunohistochemistry) PMID:31471710; (Adult, RNA in situ) PMID:31471710
- pou1f1: (Larval:Protruding-mouth, RNA in situ) PMID:17676975; (Segmentation:26+ somites, RNA in situ); 8 more
- ppp3cca: (Segmentation:26+ somites, RNA in situ); (Segmentation:20-25 somites, RNA in situ); 3 more
- prkg1a: (Adult, RT-PCR) PMID:30269816
- prkg2: (Adult, RT-PCR) PMID:30269816
- prl: (Hatching:Long-pec, RNA in situ) PMID:29530929; (Hatching:Long-pec, RNA in situ) PMID:39000439; 11 more
- prlra: (Pharyngula:Prim-5, RNA in situ) PMID:16339273
- prop1: (Pharyngula:Prim-15, RNA in situ) PMID:42035243; (Larval:Protruding-mouth, RNA in situ) PMID:21362424; 5 more
- prox1a: (Pharyngula:Prim-5, RNA in situ) PMID:18331627; (Pharyngula:Prim-25, RNA in situ) PMID:18331627
- pvalb8: (Pharyngula:Prim-25, RNA in situ); (Pharyngula:Prim-15, RNA in situ); 3 more
- rag1: (Larval:Day 5, RNA in situ) PMID:16888008; (Larval:Days 7-13, RNA in situ) PMID:16888008; 1 more
- rbp5: (Pharyngula:High-pec, RNA in situ); (Hatching:Long-pec, RNA in situ)
- recql: (Segmentation:26+ somites, RNA in situ); (Segmentation:20-25 somites, RNA in situ); 1 more
- rgra (retinal G protein coupled receptor a): (Adult, expression assay) PMID:26450929
- rgrb: (Adult, expression assay) PMID:26450929
- rho: (Adult, expression assay) PMID:26450929
- rorab: (Pharyngula:Prim-25, RNA in situ) PMID:17997606
- rorca: (Pharyngula:Prim-15, RNA in situ); (Pharyngula:Prim-25, RNA in situ)
- rrh: (Adult, expression assay) PMID:26450929
- sall1a: (Segmentation:20-25 somites, RNA in situ); (Segmentation:26+ somites, RNA in situ); 3 more
- sb:cb1018: (Pharyngula:Prim-15, RNA in situ); (Pharyngula:High-pec, RNA in situ); 2 more
- scg2a: (Larval:Day 5, western) PMID:29757409
- scg3: (Segmentation:26+ somites, RNA in situ); (Pharyngula:Prim-15, RNA in situ); 5 more
- scg5: (Segmentation:26+ somites, RNA in situ); (Larval:Day 5, RNA in situ); 6 more
- sinhcaf: (Adult, RT-PCR) PMID:35532311
- slbp: (Adult, RT-PCR) PMID:30185624
- slc16a2: (Adult, RT-PCR) PMID:21952246
- slitrk1 (SLIT and NTRK like family member 1): (Larval:Day 5, RNA in situ) PMID:24123428
- slitrk2: (Larval:Day 5, RNA in situ) PMID:24123428
- slitrk3b: (Larval:Day 5, RNA in situ) PMID:24123428
- slitrk5a: (Larval:Day 5, RNA in situ) PMID:24123428
- slitrk6: (Larval:Day 5, RNA in situ) PMID:24123428
- smim20: (Adult, RNA in situ) PMID:33385537
- smtla: (Larval:Days 21-29, RT-PCR) PMID:31952464; (Adult, RT-PCR) PMID:31952464; 1 more
- smtlb: (Larval:Days 14-20, RT-PCR) PMID:31952464; (Pharyngula:Prim-15, RNA in situ) PMID:16326145; 5 more
- soul4: (Pharyngula:Prim-15, RNA in situ) PMID:21440679; (Pharyngula:Prim-25, RNA in situ) PMID:21440679
- spry4: (Pharyngula:Prim-15, RNA in situ); (Pharyngula:Prim-5, RNA in situ); 5 more
- stc2a: (Pharyngula:Prim-5, RNA in situ); (Segmentation:26+ somites, RNA in situ); 5 more
- tac1 (tachykinin precursor 1): (Adult, RT-PCR) PMID:22430310
- tac3a: (Adult, RT-PCR) PMID:22430310; (Adult, RT-PCR) PMID:22689988
- tac3b: (Adult, RT-PCR) PMID:22430310; (Adult, RT-PCR) PMID:22689988; 1 more
- tacr3a (tachykinin receptor 3a): (Adult, RT-PCR) PMID:22689988
- tacr3l (tachykinin receptor 3-like): (Adult, RT-PCR) PMID:22580006; (Adult, RT-PCR) PMID:22689988
- tbx20: (Segmentation:26+ somites, RNA in situ); (Segmentation:20-25 somites, RNA in situ); 2 more
- tesmin: (Adult, RT-PCR) PMID:35293264
- tfcp2l1: (Segmentation:26+ somites, RNA in situ); (Pharyngula:Prim-5, RNA in situ); 5 more
- thrab: (Hatching:Long-pec, RNA in situ) PMID:26802880
- tmtops2a: (Adult, expression assay) PMID:26450929
- tmtops2b: (Adult, expression assay) PMID:26450929
- tmtops3a: (Adult, expression assay) PMID:26450929
- tmtops3b: (Adult, expression assay) PMID:26450929
- tmtopsa (teleost multiple tissue opsin a): (Adult, expression assay) PMID:26450929
- tmtopsb: (Adult, expression assay) PMID:26450929
- tnksb: (Larval:Day 5, RNA in situ) PMID:26169937
- traf4a (tnf receptor-associated factor 4a): (Pharyngula:Prim-25, RNA in situ) PMID:15749085; (Segmentation:26+ somites, RNA in situ) PMID:15749085
- tshba: (Larval:Days 7-13, RNA in situ) PMID:39000439; (Larval:Day 5, RT-PCR) PMID:26802880; 17 more
- txnb (thioredoxin b): (Segmentation:26+ somites, RNA in situ); (Pharyngula:Prim-5, RNA in situ); 1 more
- txnipa: (Segmentation:26+ somites, RNA in situ); (Pharyngula:Prim-5, RNA in situ); 1 more
- valopa: (Adult, expression assay) PMID:26450929
- valopb: (Adult, expression assay) PMID:26450929
- vax1: (Pharyngula:Prim-25, RNA in situ); (Pharyngula:Prim-15, RNA in situ); 3 more
- vdra (vitamin D receptor a): (Adult, RT-PCR) PMID:28514663
- vdrb: (Adult, RT-PCR) PMID:28514663
- vwa2: (Larval:Day 5, immunohistochemistry) PMID:19861176
- vwc2: (Pharyngula:Prim-5, RNA in situ) PMID:28448525; (Hatching:Long-pec, RNA in situ) PMID:28448525; 1 more
- wipf3: (Segmentation:26+ somites, RNA in situ); (Pharyngula:Prim-5, RNA in situ); 1 more
- wt1a: (Adult, RNA in situ) PMID:32697314; (Adult, RT-PCR) PMID:32697314

Further genes annotated to more specific terms (32):
gli1, gper1, oxt, drd1b, matn4, tbx19, slc16a9a, six1b, adcyap1a, drd2a, kiss2, hsd3b7, neurod1, sfrp5, gli2b, th, stmn1b, avp, fgf3, oxr1b, ildr1b, pgr, e2f4, trpm3, gli2a,
fzd8b, kiss1ra, pcna, adm2a, six3b, drd2l, eya1

Identifier: ZFA:0000118
Synonyms: pituitary
Parent terms: is a anatomical entity; is a compound organ; part of diencephalon; part of endocrine system
Child terms with annotated genes: neurohypophysis (15); adenohypophysis (46)
